Organism: Homo sapiens
Source: ChEA3 tissue library, breast
Content: genes co-expressed with the factor in samples of this tissue

Co-expressed genes (300):
CORO7, PEBP1P3, ZBTB17, SLC26A11, RALGDS, PCSK7, SPATA19, IFFO1, NPAP1P4, RP11-109L13.1, CTA-150C2.20, TMEM259, ABCC12, GARIN3, NODAL, FAM3A, CTD-3073N11.7, IGKV3-34, IGKV3D-34, AC073465.2, OR10X1, MYO5BP1, OR52L1, RP11-861L17.2, MTND5P3,
PKP4P1, RP11-188P8.3, AC000362.1, RP11-466G12.2, TAS2R41, NBPF22P, TSSK4, AC062016.1, RP11-275A14.1, AC005033.6, IGHV3OR16-12, MTND1P31, RP11-575C1.1, FCF1P9, RP11-63N3.2, PPP1R26P3, SNRPGP16, RPL26P35, AC084290.2, MAGEA13P, RP11-707E21.1, GNAI2P2, RP11-343C2.10, SLC7A15P, RP11-144M17.1,
RPL3P1, SH2D6, TEDDM2P, RPL6P8, RP11-129H15.1, DNAJC18, RP11-311P8.2, FSHR, SLC35G6, RP5-930J4.5, FHIP2B, HIC2, MTND2P25, SNX18P5, MYO5BP3, RP11-201K10.3, SPPL2B, SUB1P4, PPP1R26P5, MYO5BP2, RP4-736I12.1, RPL36AP13, XAB2, TRBV7-1, RP11-762J3.1,
ZPBP, LRCH4, C3orf85, MIB2, CACTIN, MAPK8IP3, ASS1P2, PLA2G6, SF3A2, OR51B8P, IMPDH1P10, PHF1, PNLDC1, FHIP1B, PARD6A, LYZL6, EIF3IP1, RP11-775B15.3, KCNA4, ACD, SUPT5H, PRKD2, ANKRD13D, OR1D4, DNTT,
NACAP6, OR7E130P, ARHGAP45, EQTN, TBC1D17, RP11-597A11.3, LAT, MED29, NANOGP8, RPL17P40, RHOT2, PPP1R26P1, AC139103.1, CLASRP, LRRN4, RP11-337C18.4, AK6P2, SDAD1P2, RP11-642D6.1, NEURL4, RP11-457D20.2, GSDMD, ATG4B, GLYCAM1, PPP1R12C,
RP3-492P14.2, TNFRSF14, DCST2, RPL18P13, RP1-209B5.2, DVL2, FAM231A, ZBTB48, TUBGCP6, KRT18P26, PKD1, RP11-274B21.3, AC093838.4, OR5P2, RP11-107C16.2, TNK2, NCKAP5L, RP11-166J22.1, DMPK, GRAMD1A, D2HGDH, AKAP17A, WDR6, STAG3, OR7A11P,
DXO, PNKP, IDUA, TYK2, PTOV1, RP11-452K20.1, RP11-1212A22.4, RPL7P3, POLRMT, VPREB3, RP11-1070B7.1, CAPN10, SSU72P1, UBAP1, OR11H13P, USP20, INPP5E, SIGIRR, RP11-448N11.3, PRDM16, ABCA7, BTBD2, PLA2G4B, DOK4, NISCH,
KYAT1, TSPOAP1, HEXD, APBB3, ATP13A1, YJU2B, CTD-2583A14.11, RP11-694I15.7, NFKB2, TSC2, LMF2, FASTK, DPP7, PLIN5, ARHGAP33, MICAL1, ACAP3, MRPL42P6, E4F1, SPSB3, AKAP8L, ACIN1, SIX5, FAAP100, WASH2P,
CHKB, CFAP410, HDAC10, RP11-434H6.2, CAMTA2, PELP1, RPL30P1, SYMPK, SGSM2, LRGUK, PIDD1, TAFAZZIN, RP11-317B17.3, FAM156B, RFX1, LZTR1, PKD1P6, KMT2B, TCIRG1, OR5BK1P, TAF1C, IRF3, SLC9A3P1, SNAPC4, SNRNP70,
CH17-128G5.1, RP11-51C14.1, DCAF15, PNPLA7, WASH7P, ZNF282, DGKQ, MAP2K7, PIGQ, MED25, RP11-514P8.6, HAS1, TEPSIN, TRMT2A, ABHD17A, DUS3L, HECA, TECPR1, TDGP1, HGS, MAN2C1, IRF9, TRABD, NOXA1, PIP5K1C,
PLEKHH3, PRF1, TMEM86B, KAT2A, TIMM44, CLCN7, NXF1, RP11-1267H10.2, CCDC88B, SLC25A31, APBA3, ARHGEF1, KRABD3, LLNLF-173C4.2, S100Z, UBE2O, ZNF205, STAT6, TMEM175, RABEP2, UBE2H, AC010967.1, LZTS2, MAP3K6, SBNO2,
RP11-548N1.1, DEAF1, RFNG, OR5M9, TBKBP1, ADAMTS10, OR13C9, RP11-294C11.8, INTS11, FZR1, SHC2, TP53I13, REXO1, AC006366.3, C1orf159, STRN4, WASH3P, STAT5A, PILRB, LGALS13, CARMIL2, TELO2, EML3, AC005943.2, ZNF358

Transcription factor: CXXC1 (CXXC finger protein 1)
